GOBP_AMINO_ACID_METABOLIC_PROCESS
Homo sapiens, MSigDB 2026.2.Hs, GO biological process

amino acid metabolic process

Exact source: GO:0006520

Members (254):
AADAT, AARS1, AARS2, AARSD1, AASS, ABAT, ACAD8, ACADSB, ACAT1, ACCS, ACCSL, ACMSD, ACY1, ADI1, ADSS2, AFMID, AGMAT, AGXT, AGXT2, AHCY, AHCYL1, AHCYL2, AIMP1, AIMP2, ALDH18A1,
ALDH1A1, ALDH4A1, ALDH5A1, ALDH6A1, ALDH7A1, AMDHD1, AMT, APIP, ARG1, ARG2, ARHGAP11B, ART4, ASL, ASNS, ASPA, ASPG, ASRGL1, ASS1, ATCAY, ATP2B4, AUH, BAAT, BCAT1, BCAT2, BCKDHA,
BCKDHB, BCKDK, BHMT, BHMT2, BLMH, BLOC1S6, BPHL, CAD, CARNMT1, CARNS1, CARS1, CARS2, CBS, CDO1, CLN3, CPS1, CRAT, CRYM, CSAD, CTH, CTNS, DALRD3, DAO, DAOA, DARS1,
DARS2, DBT, DDAH1, DDC, DDO, DGLUCY, DHTKD1, DIO1, DLD, DPEP1, DPYD, EARS2, ECHDC2, ECHS1, EEF1E1, EGLN2, ENOPH1, ENOSF1, ENSG00000274276, EPRS1, ETFA, ETFB, FAH, FARS2, FARSA,
FARSB, FH, FOLH1, FOLH1B, GAD1, GAD2, GARS1, GATB, GATC, GCAT, GCDH, GCLC, GCLM, GCSH, GGT1, GGT5, GLDC, GLS, GLS2, GLUD1, GLUD2, GLUL, GLYAT, GLYATL1, GLYATL1B,
GNMT, GOT1, GOT1L1, GOT2, GPT, GPT2, GSS, GSTZ1, HAAO, HAL, HAO1, HARS1, HARS2, HDC, HGD, HIBADH, HIBCH, HMGCL, HMGCLL1, HNF4A, HNMT, HOGA1, HPD, HPDL, HSD17B10,
HYKK, IARS1, IARS2, IDO1, IDO2, IL4I1, IVD, KARS1, KMO, KYNU, LARS1, LARS2, LRRC47, MARS1, MARS2, MAT1A, MCCC1, MCCC2, MIR21, MMUT, MPST, MRI1, MTAP, MTHFD1, MTHFR,
MTR, MTRR, NADSYN1, NAGS, NARS1, NARS2, NIT2, NMNAT2, NOS1, NOS2, NOS3, NOX4, NOXRED1, NR1H4, OAT, OTC, P4HB, PAH, PARS2, PCBD1, PCCA, PCCB, PEPD, PFAS, PHGDH,
PIPOX, PM20D1, PPM1K, PRODH, PRODH2, PSAT1, PSPH, PTS, PYCR1, PYCR2, PYCR3, QARS1, QDPR, QPRT, QRSL1, RARS1, RARS2, RIDA, RIMKLA, RIMKLB, SARS1, SARS2, SCLY, SDS, SDSL,
SEPHS1, SEPHS2, SEPSECS, SHMT1, SHMT2, SIRT4, SLC16A2, SLC25A2, SLC25A21, SLC25A44, SLC39A8, SRR, TARS1, TARS2, TARS3, TAT, TDO2, TH, TPH1, TPH2, UCP2, UPB1, UROC1, VARS1, VARS2,
WARS1, WARS2, YARS1, YARS2
